Organism: Saccharomyces cerevisiae S288C
Source: Saccharomyces Genome Database phenotype annotations (part 2 of 2)

Genes whose perturbation gives this phenotype, continued:
- PMR1: null, systematic mutation set PMID:26357016
- POM152: null, systematic mutation set PMID:26357016
- POP2: null, systematic mutation set PMID:26357016
- POR2: null, heterozygous diploid, systematic mutation set PMID:24360837
- POT1: null, heterozygous diploid, systematic mutation set PMID:24360837; null, homozygous diploid, systematic mutation set PMID:24360837
- PPM2: null, systematic mutation set PMID:26357016
- PPS1 (tyrosine/serine/threonine protein phosphatase PPS1): null, systematic mutation set PMID:26357016
- PRI1: null, heterozygous diploid, systematic mutation set PMID:24360837
- PRM5: null, heterozygous diploid, systematic mutation set PMID:24360837
- PRM8: null, heterozygous diploid, systematic mutation set PMID:24360837
- PRS4: null, systematic mutation set PMID:26357016
- PSO2: null, systematic mutation set PMID:26357016
- PST2: null, heterozygous diploid, systematic mutation set PMID:24360837
- PTC4: null, heterozygous diploid, systematic mutation set PMID:24360837; null, homozygous diploid, systematic mutation set PMID:24360837; null, systematic mutation set PMID:26357016
- PTC6: null, systematic mutation set PMID:26357016
- PTK2: null, heterozygous diploid, systematic mutation set PMID:24360837
- PTP1: null, heterozygous diploid, systematic mutation set PMID:24360837
- PUS6: null, systematic mutation set PMID:26357016
- PYC2: null, systematic mutation set PMID:26357016
- PYK2: null, systematic mutation set PMID:26357016
- RAD4: null, systematic mutation set PMID:26357016
- RAD7: null, heterozygous diploid, systematic mutation set PMID:24360837
- RBG1: null, systematic mutation set PMID:26357016
- RCI50: null, systematic mutation set PMID:26357016
- RCK2: null, systematic mutation set PMID:26357016
- RCY1: null, systematic mutation set PMID:26357016
- REV7: null, heterozygous diploid, systematic mutation set PMID:24360837
- RGI2: null, heterozygous diploid, systematic mutation set PMID:24360837; null, homozygous diploid, systematic mutation set PMID:24360837
- RHO2: null, systematic mutation set PMID:26357016
- RIB7: repressible, systematic mutation set PMID:26357016
- RIM11: null, systematic mutation set PMID:26357016
- RIT1: null, systematic mutation set PMID:26357016
- RNA1: repressible, systematic mutation set PMID:26357016
- RPB2 (DNA-directed RNA polymerase II core subunit RPB2): repressible, systematic mutation set PMID:26357016; reduction of function, systematic mutation set PMID:34663920
- RPC37 (DNA-directed RNA polymerase III subunit C37): repressible, systematic mutation set PMID:26357016
- RPF2 (rRNA-binding ribosome biosynthesis protein RPF2): repressible, systematic mutation set PMID:26357016
- RPL23B: null, systematic mutation set PMID:26357016
- RPL42B: null, systematic mutation set PMID:26357016
- RPS19A: null, systematic mutation set PMID:26357016
- RPS2: repressible, systematic mutation set PMID:26357016
- RPS20: repressible, systematic mutation set PMID:26357016
- RPS24B: null, heterozygous diploid, systematic mutation set PMID:24360837
- RRD1: null, heterozygous diploid, systematic mutation set PMID:24360837
- RRT6: null, heterozygous diploid, systematic mutation set PMID:24360837
- RSC1: null, systematic mutation set PMID:26357016
- RSF2: null, systematic mutation set PMID:26357016
- RSM25: null, heterozygous diploid, systematic mutation set PMID:24360837
- RTA1: null, heterozygous diploid, systematic mutation set PMID:24360837; null, homozygous diploid, systematic mutation set PMID:24360837; null, systematic mutation set PMID:26357016; 1 more
- RTC3: null, systematic mutation set PMID:26357016
- RTN2: null, systematic mutation set PMID:26357016
- RTP1: repressible, systematic mutation set PMID:26357016
- SAR1: repressible, systematic mutation set PMID:26357016
- SCC2: repressible, systematic mutation set PMID:26357016
- SDP1: null, heterozygous diploid, systematic mutation set PMID:24360837
- SDS3: null, heterozygous diploid, systematic mutation set PMID:24360837
- SEC24: null, heterozygous diploid, systematic mutation set PMID:24360837
- SEC31: null, heterozygous diploid, systematic mutation set PMID:24360837
- SEC7 (Arf family guanine nucleotide exchange factor SEC7): repressible, systematic mutation set PMID:26357016
- SED5: repressible, systematic mutation set PMID:26357016
- SEG1: null, systematic mutation set PMID:26357016
- SER1: null, classical genetics, highly sensitive to chemical depletion of sphingolipids by myriocin PMID:32845888
- SER2: null, systematic mutation set PMID:26357016; null, classical genetics, highly sensitive to chemical depletion of sphingolipids by myriocin PMID:32845888
- SET6: null, systematic mutation set PMID:26357016
- SGT2: null, systematic mutation set PMID:26357016
- SHO1: null, heterozygous diploid, systematic mutation set PMID:24360837; null, systematic mutation set PMID:26357016
- SHR3: repressible, systematic mutation set PMID:26357016
- SIM1: null, heterozygous diploid, systematic mutation set PMID:24360837
- SIT4: reduction of function, systematic mutation set PMID:34663920
- SKS1: null, systematic mutation set PMID:26357016
- SKY1: null, systematic mutation set PMID:26357016; reduction of function, systematic mutation set PMID:34663920
- SLA1: reduction of function, systematic mutation set PMID:34663920
- SLG1: null, systematic mutation set PMID:26357016
- SLI1: null, classical genetics, IC50 reduced to ~ 0.01X that of the wt control PMID:15025559; null, heterozygous diploid, systematic mutation set PMID:24360837; null, homozygous diploid, systematic mutation set PMID:24360837; 2 more
- SLM1 (phosphatidylinositol 4,5-bisphosphate-binding protein): null, classical genetics PMID:16738335; null, classical genetics PMID:17101780; reduction of function, classical genetics PMID:21119626; 3 more
- SLM2: null, classical genetics PMID:16738335; null, classical genetics PMID:17101780
- SLT2: null, heterozygous diploid, systematic mutation set PMID:24360837; reduction of function, systematic mutation set PMID:34663920
- SMU2: null, heterozygous diploid, systematic mutation set PMID:24360837
- SNF1: null, systematic mutation set PMID:26357016
- SNF4: null, heterozygous diploid, systematic mutation set PMID:24360837; null, systematic mutation set PMID:26357016
- SNF8: null, systematic mutation set PMID:26357016
- SNP1: null, heterozygous diploid, systematic mutation set PMID:24360837
- SNR56: null, classical genetics, measured during exponential growth PMID:18256246
- SNU114 (U5 snRNP GTPase SNU114): repressible, systematic mutation set PMID:26357016
- SOD2: null, systematic mutation set PMID:26357016
- SOG2: repressible, systematic mutation set PMID:26357016
- SPC3: repressible, systematic mutation set PMID:26357016
- SPE3: null, systematic mutation set PMID:26357016
- SPF1: null, classical genetics PMID:30785834
- SPG5: null, systematic mutation set PMID:26357016
- SPO11: null, systematic mutation set PMID:26357016
- SPO22: null, heterozygous diploid, systematic mutation set PMID:24360837
- SQT1: null, heterozygous diploid, systematic mutation set PMID:24360837
- SRB7: repressible, systematic mutation set PMID:26357016
- SRL4: null, systematic mutation set PMID:26357016
- SRO77: null, systematic mutation set PMID:26357016
- SRO9: null, systematic mutation set PMID:26357016
- SSB1: null, heterozygous diploid, systematic mutation set PMID:24360837
- SSC1: null, heterozygous diploid, systematic mutation set PMID:24360837
- SSD1: null, systematic mutation set PMID:26357016
- SSK1: null, heterozygous diploid, systematic mutation set PMID:24360837; null, systematic mutation set PMID:26357016
- SSK2: null, heterozygous diploid, systematic mutation set PMID:24360837; null, homozygous diploid, systematic mutation set PMID:24360837; null, systematic mutation set PMID:26357016
- SSY1 (Ssy1p): repressible, systematic mutation set PMID:26357016
- STE11 (mitogen-activated protein kinase kinase kinase STE11): reduction of function, systematic mutation set PMID:34663920
- STE14: null, systematic mutation set PMID:26357016
- STE20: null, heterozygous diploid, systematic mutation set PMID:24360837; null, systematic mutation set PMID:26357016
- STE7: null, systematic mutation set PMID:26357016
- STP22: null, systematic mutation set PMID:26357016
- STV1 (H(+)-transporting V0 sector ATPase subunit a): null, heterozygous diploid, systematic mutation set PMID:24360837
- SUR2: null, classical genetics, hypersensitive; 15 μM phytosphingosine or 0.4% serine rescues growth and 0.4% palmitate partially re PMID:34062255
- SWC3: null, systematic mutation set PMID:26357016
- SWC5: null, systematic mutation set PMID:26357016
- SWE1: null, systematic mutation set PMID:26357016; null, classical genetics, severe growth defect with sublethal dose; rescued by addition of sphingoid long-chain base phytosphi PMID:26634277
- SWI4: null, classical genetics, hypersensitive; IC50 of 0.26 μg/ml compared to 0.37 μg/ml for wt, in liquid media; 15 μM phytosphing PMID:34062255; reduction of function, systematic mutation set PMID:34663920
- SWI6: null, classical genetics, hypersensitive; addition of 15 μM phytosphingosine reverts the growth arrest PMID:34062255
- SXM1: null, systematic mutation set PMID:26357016
- SYG1: null, heterozygous diploid, systematic mutation set PMID:24360837
- TAF13: repressible, systematic mutation set PMID:26357016
- TAF6: null, heterozygous diploid, systematic mutation set PMID:24360837
- TAO3: null, heterozygous diploid, systematic mutation set PMID:24360837
- TCB1: null, classical genetics PMID:22250200
- TCB2: null, classical genetics PMID:22250200
- TCB3: null, classical genetics PMID:22250200
- TED1 (Ted1p): null, heterozygous diploid, systematic mutation set PMID:24360837
- THR1: null, systematic mutation set PMID:26357016
- THS1: null, heterozygous diploid, systematic mutation set PMID:24360837
- TIM12: repressible, systematic mutation set PMID:26357016
- TIM44 (protein translocase subunit TIM44): null, heterozygous diploid, systematic mutation set PMID:24360837
- TIM50: repressible, systematic mutation set PMID:26357016
- TIR3: null, heterozygous diploid, systematic mutation set PMID:24360837
- TMA108: null, heterozygous diploid, systematic mutation set PMID:24360837
- TMA46 (translation machinery-associated protein TMA46): null, homozygous diploid, systematic mutation set PMID:24360837
- TOF2: null, systematic mutation set PMID:26357016
- TOS1: null, systematic mutation set PMID:26357016
- TPH3: null, heterozygous diploid, systematic mutation set PMID:24360837
- TPK2: null, systematic mutation set PMID:26357016
- TPM1: null, heterozygous diploid, systematic mutation set PMID:24360837
- TRX1: null, systematic mutation set PMID:26357016
- TSC11: null, heterozygous diploid, systematic mutation set PMID:24360837
- TSC3: null, classical genetics, hypersensitive; 15 μM phytosphingosine rescues growth and 0.4% serine or 0.4% palmitate partially re PMID:34062255
- UBC1: repressible, systematic mutation set PMID:26357016
- UBC4: null, systematic mutation set PMID:26357016
- UFD2: null, systematic mutation set PMID:26357016
- ULP2: null, heterozygous diploid, systematic mutation set PMID:24360837
- UNG1: null, systematic mutation set PMID:26357016
- URM1: null, heterozygous diploid, systematic mutation set PMID:24360837
- USA1 (Usa1p): null, systematic mutation set PMID:26357016
- VHS2: null, heterozygous diploid, systematic mutation set PMID:24360837; null, systematic mutation set PMID:26357016
- VID22: null, heterozygous diploid, systematic mutation set PMID:24360837
- VID24 (glucose-induced degradation complex subunit VID24): null, systematic mutation set PMID:26357016
- VID28: null, heterozygous diploid, systematic mutation set PMID:24360837
- VMA1: null, systematic mutation set PMID:26357016
- VMA10: null, systematic mutation set PMID:26357016
- VMA16: null, systematic mutation set PMID:26357016
- VMA6: null, systematic mutation set PMID:26357016
- VMS1: null, homozygous diploid, systematic mutation set PMID:24360837
- VPR1: null, systematic mutation set PMID:26357016
- VPS20: null, systematic mutation set PMID:26357016
- VPS25: null, systematic mutation set PMID:26357016
- VPS3: null, systematic mutation set PMID:26357016
- VPS36: null, systematic mutation set PMID:26357016
- VPS71: null, systematic mutation set PMID:26357016
- VPS72: null, systematic mutation set PMID:26357016
- VPS9: null, systematic mutation set PMID:26357016
- VTH1: null, heterozygous diploid, systematic mutation set PMID:24360837
- XBP1 (Xbp1p): null, heterozygous diploid, systematic mutation set PMID:24360837
- XRN1: null, classical genetics PMID:15013450
- YAF9: null, systematic mutation set PMID:26357016
- YAL004W: null, systematic mutation set PMID:26357016
- YAP1802: null, heterozygous diploid, systematic mutation set PMID:24360837; null, homozygous diploid, systematic mutation set PMID:24360837
- YBL094C: null, systematic mutation set PMID:26357016
- YBR178W: null, systematic mutation set PMID:26357016
- YBR184W (uncharacterized protein): null, systematic mutation set PMID:26357016
- YBR209W: null, systematic mutation set PMID:26357016
- YBR242W: null, systematic mutation set PMID:26357016
- YDJ1: null, systematic mutation set PMID:26357016
- YDL026W: null, systematic mutation set PMID:26357016
- YDL034W: null, heterozygous diploid, systematic mutation set PMID:24360837
- YDL172C: null, systematic mutation set PMID:26357016
- YDR053W: repressible, systematic mutation set PMID:26357016
- YDR094W: null, heterozygous diploid, systematic mutation set PMID:24360837; null, homozygous diploid, systematic mutation set PMID:24360837; null, systematic mutation set PMID:26357016
- YDR182W-A: null, systematic mutation set PMID:26357016
- YDR290W: null, systematic mutation set PMID:26357016
- YDR509W: null, heterozygous diploid, systematic mutation set PMID:24360837; null, homozygous diploid, systematic mutation set PMID:24360837
- YEL008W: null, systematic mutation set PMID:26357016
- YER135C: null, heterozygous diploid, systematic mutation set PMID:24360837
- YGL024W: null, heterozygous diploid, systematic mutation set PMID:24360837
- YGR039W (uncharacterized protein): null, systematic mutation set PMID:26357016
- YGR045C: null, systematic mutation set PMID:26357016
- YGR242W: null, heterozygous diploid, systematic mutation set PMID:24360837; null, homozygous diploid, systematic mutation set PMID:24360837
- YHR020W: conditional, classical genetics, elevated temperature (34°C) PMID:31758572
- YIA6: null, systematic mutation set PMID:26357016
- YIL012W: null, heterozygous diploid, systematic mutation set PMID:24360837
- YIL014C-A: null, heterozygous diploid, systematic mutation set PMID:24360837
- YIL028W: null, heterozygous diploid, systematic mutation set PMID:24360837; null, systematic mutation set PMID:26357016
- YIL032C: null, heterozygous diploid, systematic mutation set PMID:24360837
- YIL055C: null, heterozygous diploid, systematic mutation set PMID:24360837
- YIL059C: null, heterozygous diploid, systematic mutation set PMID:24360837
- YIL092W: null, systematic mutation set PMID:26357016
- YIL141W: null, heterozygous diploid, systematic mutation set PMID:24360837
- YIL165C: null, heterozygous diploid, systematic mutation set PMID:24360837
- YIM1: null, systematic mutation set PMID:26357016
- YIR016W: null, systematic mutation set PMID:26357016
- YJL015C: null, heterozygous diploid, systematic mutation set PMID:24360837
- YJL135W: null, homozygous diploid, systematic mutation set PMID:24360837
- YJL152W: null, systematic mutation set PMID:26357016
- YJL163C: null, systematic mutation set PMID:26357016
- YJL182C: null, heterozygous diploid, systematic mutation set PMID:24360837; null, systematic mutation set PMID:26357016
- YJL195C: repressible, systematic mutation set PMID:26357016
- YJR115W: null, systematic mutation set PMID:26357016
- YJR128W (uncharacterized protein): null, systematic mutation set PMID:26357016
- YKE4: null, heterozygous diploid, systematic mutation set PMID:24360837
- YKL136W: null, systematic mutation set PMID:26357016
- YKL202W: null, systematic mutation set PMID:26357016
- YKL222C: null, systematic mutation set PMID:26357016
- YKR070W: null, systematic mutation set PMID:26357016
- YLF2: null, heterozygous diploid, systematic mutation set PMID:24360837
- YLR177W: null, systematic mutation set PMID:26357016
- YLR282C: null, systematic mutation set PMID:26357016
- YML003W (uncharacterized protein): null, systematic mutation set PMID:26357016
- YMR031W-A: null, systematic mutation set PMID:26357016
- YMR135W-A: null, systematic mutation set PMID:26357016
- YNL320W: null, systematic mutation set PMID:26357016
- YOL050C: null, heterozygous diploid, systematic mutation set PMID:24360837; null, homozygous diploid, systematic mutation set PMID:24360837
- YOL097W-A: null, systematic mutation set PMID:26357016
- YOR364W: null, systematic mutation set PMID:26357016
- YPK1 (serine/threonine protein kinase YPK1): null, classical genetics PMID:15470109; dominant negative, classical genetics PMID:15820214; null, classical genetics PMID:19966303; 4 more
- YPK2 (putative protein kinase YPK2): null, classical genetics PMID:26634277
- YPL182C: null, systematic mutation set PMID:26357016
- YPL238C: repressible, systematic mutation set PMID:26357016
- YPL264C: null, systematic mutation set PMID:26357016
- YPR076W: null, systematic mutation set PMID:26357016

Phenotype: resistance to chemicals: decreased (myriocin)
Parent terms: is a resistance to chemicals: decreased
